Organism: Homo sapiens
Source: Harmonizome dataset HPO Gene-Disease Associations
Set type: phenotype
Association: gene-phenotype associations by mapping disease genes to disease phenotypes
Measurement: association by data aggregation

Genes (210):
NDUFA12 ATP5F1E BTD MRPL3 TPK1 AUH GCDH FASTKD2 VIPAS39 PAH ABCC8 ALDOB ACAT1 MMAA UQCC2 COX15 AIFM1 AARS2 NDUFA1 TRMU HADHB FN1 HLCS MLYCD ASS1
PDHX LYRM4 TAFAZZIN MPV17 NDUFV2 NDUFS8 SLC4A4 CPT1A MTRFR SUCLA2 ACSF3 AGK PDHA1 ETFB MTFMT SLC25A3 MRPL44 PCCB MCEE ELAC2 PDP1 BCS1L INS UMPS DNM1L
PCCA COQ8A ETFA WNK1 TWNK SLC25A19 BCKDHB NDUFAF6 NUBPL DLD SLC7A7 ATP6V1B1 INSR PAX4 HMGCL NDUFS3 WNK4 CTNS NFU1 OGDH FOXRED1 NDUFS4 KLHL3 ACADM SFXN4
NEUROG3 ABCD4 DGUOK GALT NDUFB9 NOTCH2 TMEM70 SURF1 OXCT1 UQCRQ DBT SUCLG1 JAG1 ACAT2 BOLA3 TUFM POLG ATPAF2 NDUFAF5 MMUT SLC5A1 SLC25A4 IVD LYRM7 INVS
NDUFAF2 COX14 ETFDH MCCC2 NDUFB3 COX20 EPG5 ATP6V0A4 PDSS1 GCK FARS2 TK2 MTO1 ADAMTS13 ISCU CLDN16 PDSS2 EHHADH DLAT PET100 SCNN1G LCT ETHE1 NDUFV1 UQCRC2
ARG1 CA5A G6PC1 MMADHC FBXL4 NDUFAF1 NDUFS2 CYC1 SLC2A2 NDUFA10 PUS1 SCNN1B DECR1 EARS2 LMBRD1 HADHA KCNJ11 TARS2 COA5 MCCC1 NDUFAF3 GSS SLC37A4 SLC4A1 OCRL
TYMP COQ2 PNPO ASL BCKDHA PHKG2 KCNJ5 AGXT SDHAF1 GYS2 NDUFS7 GLYCTK RMND1 SCNN1A GK LRPPRC FH FBP1 RYR1 RRM2B HSD17B10 PDHB NDUFA2 NDUFAF4 MRPS16
DPYS POLG2 SERAC1 YARS2 IBA57 SCO2 COX6B1 VTI1A HPD GFM1 COX10 PC NDUFA9 ACAD9 LIAS ACADS MPC1 CA2 NDUFS1 MMACHC NDUFA11 SDHA CUL3 MMAB LDHA
RARS2 VPS33B TACO1 TSFM COQ9 NR3C2 HCFC1 NDUFS6 MRPS22 UQCRB

Gene set: acidosis
Abnormal acid accumulation or depletion of base. (Human Phenotype Ontology, HP_0001941)
Link: http://compbio.charite.de/hpoweb/showterm?id=HP:0001941
